ZNF304 (zinc finger protein 304)
Homo sapiens, ChEA3 tissue library, innate immunity

Content: genes co-expressed with the factor in samples of this tissue

Co-expressed genes (300):
RP11-1415C14.3, PAX4, ZIK1, FMO6P, LEAP2, PMS2P9, RHOQP1, ZNF461, PPEF1, FMR1NB, TAF2, RP11-361M10.3, HPR, RNF138P1, TTC3P1, RP11-777F6.3, TAS2R43, POM121L14P, RIMBP2, SMARCE1P5, RP11-723O4.3, AC008746.5, RP11-280O24.3, RP11-263C24.3, IGLV1-47,
TRAV18, ZDHHC20P4, CLK3P2, RP11-322D14.1, TMEM256P2, IGHV3-11, POM121L6P, RP11-49K24.5, DUX4L16, ZNF29P, RP11-106D4.3, AC068134.10, NACAP7, FANCM, C6orf58, RP5-892G5.2, AC141272.1, HLA-Z, RP11-526K21.2, CTD-3233P19.7, KRT8P3, OR2X1P, HMGN2P30, MTCO2P3, OR4K17,
OR1S1, OR5D14, OR52M1, ZNF705B, CTD-2195M18.2, RP11-70K10.2, RP11-760D2.12, CYMP, NDUFA5P3, AC010086.1, RPS27P22, EVX1, AC009945.4, SLC25A15P3, AC016694.2, CIAPIN1P, GPR135, HMGB1P45, RP11-775L16.1, RPSAP43, CDK4P1, RP11-173E2.1, RP11-562A8.1, NDUFB4P8, RP11-157F20.1,
ANKRD20A4P, CIMIP2C, GTF2IP6, AC093838.4, AC006946.12, PPIAP20, KRTAP5-4, RP11-430H12.2, LRRC14B, HCFC2, OFD1P17, RP11-403I13.10, RPL31P52, TAS1R3, RP11-344P13.3, SLC36A3, AC019181.3, DMBT1, GTF2IP2, C20orf204, RP11-883G10.1, GPR52, FDPSP6, HOXA4, CRYZP1,
SERPINA2, PKHD1, RP11-792A8.3, TMEM25, PCDHA10, RP11-631M21.7, DQX1, AASDH, NKPD1, DNA2, POU5F1P4, DPY19L1P2, CAPN13, CPNE5, RP11-8P13.1, ZNF658B, KCNK12, RP11-124L9.1, CTA-351J1.1, ATP8A2P3, LRIT2, ALOX12P2, LRRC37A6P, RP11-177A2.5, RP3-405J10.5,
NDUFA3P1, RP11-114F3.5, IGKV3-15, RP11-532F6.2, MYRFL, NDUFAF4P4, WDR87, HMGB3P22, FAM241B, MAGEA9B, RP1-131F15.2, OCLM, RP11-972P1.8, AC004941.5, CTC-457E21.4, AC008264.4, SETP3, ATG9B, AC068724.1, RP11-795A2.3, KB-1205A7.1, RPL7P25, RP11-795A2.2, AIFM1P1, ST7,
RP4-800O15.3, RP11-293B20.2, AMD1P3, MYBPC1, RP5-1106H14.1, H4C10P, ALG1L3P, RP11-39E3.4, TERF1P5, FAM170A, FRMD8P1, AC066692.3, EXTL1, ATP13A5, CHRNG, CH507-152C13.4, ZBTB26, CTD-2017C7.3, RP11-23J18.1, RP11-382B18.3, SFTPA2, RP11-176H8.3, DUX4L46, RP11-330C7.3, SLC25A15P5,
GREP1, KRT72, PRDM9, PHTF1, RPL35AP21, ANKRD34A, SLC35G2, HNRNPA1P64, RP11-578F21.1, TULP3, YWHAEP7, PDCD5P2, DCAF1, FDPSP3, RP11-156P1.2, FAM32BP, ATP2C2, ZNF586, RP11-486M3.3, CTD-2583A14.10, SCAF8, BDP1, RPL7P26, STAG1, MYOT,
RP11-544A12.5, UPF3AP3, ERCC6L2, OR7E97P, CT476828.21, CT476828.5, EIF4A2, NUP62CL, RP11-10K17.3, LA16C-17H1.3, GNPDA2, RPL29P33, TM4SF18, CTB-102L5.4, RP11-134K13.2, ZNF689, ZNF324B, FAM185BP, TTLL6, B3GALNT1P1, ZNF91, FOXS1, IGHV3-48, MTM1, AL355480.4,
KIAA0753, CYP4F60P, HM190170.1, ZNF154, SLC7A6OS, E2F5, ACSM6, TSPYL1, IGDCC3, GPHRB, UPK3BP1, RNGTT, RP3-415N12.1, CTD-2062A1.2, RPL18P10, NFE2L3P1, RP11-298A10.1, CILK1, PLSCR2, ZNF253, MED1, ZUP1, ANKRD46, FAM227B, COQ10A,
RP11-259P15.1, USPL1, KANSL1, PAIP2B, ZNF3, RP11-364L4.1, WDR47, SPINK2, ZNF23, MRPL30P1, IGHV3-23, GAPDHP62, SPIN3, RP4-612C19.2, ENTPD3, LRBA, GRM4, AC016894.1, HSF2, PDC, IGHV1OR15-1, RP11-294C11.4, CNST, HMGB3P20, ZNF407,
TNFRSF13B, CLNK, OBI1, CYP2W1, ZKSCAN3, EFCAB8, PPIL4, KCNJ10, SART3, PMS2P1, PRUNE1, IGHV4-31, ATP5MFP6, AC007881.4, SLC25A15, TMEM14EP, XAGE5, RPL9P30, RPSAP5, SPART, MIER3, VEZT, IQCB2P, PHIP, GPR31
